Gene set: MULTIPLE MYELOMA
Species: Homo sapiens
Database: Enrichr library Jensen DISEASES Curated 2025
Set type: genes associated with a disease
Resource: http://diseases.jensenlab.org/

Genes (9):
PWWP3A LIG4 CCND1 FCRL4 AAMP BRAF IRF4 MAF FGFR3
